GO term: A2A adenosine receptor binding
Species: Homo sapiens
Database: Gene Ontology annotations
Description: Binding to an A2A adenosine receptor.
Identifier: GO:0031687
Parent terms: is a adenosine receptor binding
Aspect: molecular function
Evidence codes: IDA direct assay; IEA electronic annotation

Genes annotated directly (3):
- NECAB2 (N-terminal EF-hand calcium binding protein 2): enables, IDA PMID:17689978
- TSNAX (translin associated factor X): enables, IEA
- GRM5 (glutamate metabotropic receptor 5): enables, IEA
